ICOTINIB
Homo sapiens, Probes & Drugs

Targets (9):
- BUB1 (BUB1 mitotic checkpoint serine/threonine kinase): biochemical pActivity 5.54
- CARS1 (cysteinyl-tRNA synthetase 1): biochemical pActivity 6.19
- EGFR (epidermal growth factor receptor): inhibitor, antagonist; biochemical pActivity 7.35; cellular pActivity 7.35; drug target
- GAK (cyclin G associated kinase): biochemical pActivity 6.14
- MAP3K1 (mitogen-activated protein kinase kinase kinase 1): biochemical pActivity 5.38
- PIP4K2C (phosphatidylinositol-5-phosphate 4-kinase type 2 gamma): biochemical pActivity 5.33
- RIPK2 (receptor interacting serine/threonine kinase 2): biochemical pActivity 5.58
- SLK (STE20 like kinase): biochemical pActivity 5.98
- STK10 (serine/threonine kinase 10): biochemical pActivity 6.64
